Organism: Homo sapiens
Source: Harmonizome dataset TISSUES Text-mining Tissue Protein Expression Evidence Scores
Set type: tissue
Association: protein-tissue associations from automated text-mining of biomedical literature
Measurement: association by text-mining

Genes (67):
- CALB1 (calbindin 1)
- LPP (LIM domain containing preferred translocation partner in lipoma)
- DTNA (dystrobrevin alpha)
- PVALB (parvalbumin)
- ACHE (acetylcholinesterase (Yt blood group))
- PRNP (prion protein (Kanno blood group))
- SLC17A6 (solute carrier family 17 member 6)
- SERPINA2 (serpin family A member 2 (gene/pseudogene))
- FBXO44 (F-box protein 44)
- CHAT (choline O-acetyltransferase)
- VIM (vimentin)
- PLLP (plasmolipin)
- SLC6A2 (solute carrier family 6 member 2)
- SPOCK1 (SPARC (osteonectin), cwcv and kazal like domains proteoglycan 1)
- MYRF (myelin regulatory factor)
- ATXN3 (ataxin 3)
- PXDN (peroxidasin)
- KLHL27 (kelch like family member 27)
- PISD (phosphatidylserine decarboxylase)
- GAD2 (glutamate decarboxylase 2)
- SLC6A4 (solute carrier family 6 member 4)
- SYN2 (synapsin II)
- GLA (galactosidase alpha)
- NT5C2 (5'-nucleotidase, cytosolic II)
- HNMT (histamine N-methyltransferase)
- AVPR1A (arginine vasopressin receptor 1A)
- SYN3 (synapsin III)
- SPG7 (SPG7 matrix AAA peptidase subunit, paraplegin)
- FH (fumarate hydratase)
- TCEA1 (transcription elongation factor A1)
- SLC17A7 (solute carrier family 17 member 7)
- C9orf72 (C9orf72-SMCR8 complex subunit)
- SYCN (syncollin)
- MARCHF7 (membrane associated ring-CH-type finger 7)
- TXNDC9 (thioredoxin domain containing 9)
- GBX2 (gastrulation brain homeobox 2)
- SMUG1 (single-strand-selective monofunctional uracil-DNA glycosylase 1)
- AGA (aspartylglucosaminidase)
- CALB2 (calbindin 2)
- PGD (phosphogluconate dehydrogenase)
- DNAH8 (dynein axonemal heavy chain 8)
- FXYD1 (FXYD domain containing ion transport regulator 1)
- TXNL4B (thioredoxin like 4B)
- FXN (frataxin)
- CA12 (carbonic anhydrase 12)
- NRGN (neurogranin)
- VCP (valosin containing protein)
- PGC (progastricsin)
- TAC1 (tachykinin precursor 1)
- HADH (hydroxyacyl-CoA dehydrogenase)
- PORCN (porcupine O-acyltransferase)
- BCHE (butyrylcholinesterase)
- DLX5 (distal-less homeobox 5)
- ADAMTS2 (ADAM metallopeptidase with thrombospondin type 1 motif 2)
- OPN4 (opsin 4)
- PSENEN (presenilin enhancer, gamma-secretase subunit)
- GRIA4 (glutamate ionotropic receptor AMPA type subunit 4)
- ID2 (inhibitor of DNA binding 2)
- NOS1 (nitric oxide synthase 1)
- MFGE8 (milk fat globule EGF and factor V/VIII domain containing)
- PIDD1 (p53-induced death domain protein 1)
- PTN (pleiotrophin)
- GNAS (GNAS complex locus)
- SYN1 (synapsin I)
- COX5A (cytochrome c oxidase subunit 5A)
- NEUROD1 (neuronal differentiation 1)
- SELPLG (selectin P ligand)

Gene set: pulvinar
Large mass of nuclei forming the most caudal portion of the thalamus and overhanging the geniculate bodies and the dorsolateral surface of the midbrain. It is divided into four parts: the lateral, medial, inferior, and oral pulvinar nuclei. (BRENDA Tissue and Enzyme Source Ontology, BTO_0004352)
